Organism: Caenorhabditis elegans
Source: Alliance of Genome Resources disease annotations
Evidence codes: IEA electronic annotation

Associated genes (1):
- tyms-1 (Thymidylate synthase): implicated via orthology, IEA based on TYMS (Hsa)

Disease: digenic dyskeratosis congenita
A dyskeratosis congenita characterized by combination of mucocutaneous features including abnormal skin pigmentation, nail dystrophy, thin hair, and oral leukoplakia that has material basis in heterozygous mutation in the TYMS gene combined with a specific haplotype in the ENOSF1 gene, both of which reside on chromosome 18p11.
Identifier: DOID:0060984
Synonyms: DKCD; dyskeratosis congenita, digenic; TYMS-RELATED DISORDER
Parent terms: is a dyskeratosis congenita
